# Cerebral Atrophy

Organism: Homo sapiens
Source: Harmonizome dataset DisGeNET Gene-Disease Associations
Set type: disease
Association: gene-disease associations curated from genetic association studies
Measurement: genetic association by data aggregation from genome-wide association and other genetic association studies

Atrophy (wasting, decrease in size of cells or tissue) affecting the cerebrum. (Human Phenotype Ontology, HP_0002059)

Genes (445):
AARS1, ABCA8, ABCC9, ACE, ACER3, ACTL6B, ACY1, ADAR, ADAT3, ADH1B, ADIPOQ, ADK, ADNP, ADPRS, ADSL, AFG2A, AGA, AGPS, AIFM1, AIMP1, AIMP2, AKR1A1, ALB, ALDH2, ALG1,
ALG11, ALG13, ALG3, ANK3, AP3B2, AP3D1, APOE, APP, ARV1, ARX, ASPA, ATN1, ATP13A2, ATP6AP2, ATP6V1A, ATP8A2, ATRX, ATXN1, ATXN3, ATXN7, AUH, AVP, B3GALNT2, B3GLCT, BCAP31,
BCS1L, BDNF, BEST1, BIN1, BRD2, BSCL2, C9orf72, CACNA1A, CACNA1B, CAD, CARS2, CC2D1A, CCDC47, CCL2, CCR5, CD14, CD163, CD2AP, CD33, CDK5, CDKL5, CDKN2A, CEACAM1, CHMP2B, CLIP1,
CLN3, CLN5, CLN6, CLN8, CLPB, CLTC, CLU, CNKSR2, CNTNAP1, COG1, COG4, COG6, COG7, COL18A1, COLGALT1, COQ2, COQ9, CRADD, CRBN, CRP, CRYGD, CSF2, CTDP1, CTNS, CTSB,
CTSD, CXCL12, CXCL13, CXCL8, CYFIP2, CYP27A1, DARS2, DCPS, DGUOK, DHDDS, DHFR, DHX30, DMD, DMPK, DNAJC3, DNAJC6, DNM1, DNM1L, DNMT1, DNMT3L, DPYD, DPYS, DRD2, DSE, DYNC1I2,
EDC3, EEF1A2, EMC1, ENO2, EPM2A, EPRS1, ERCC6, ERCC8, EXOSC3, EXOSC9, EZR, FADD, FARS2, FARSB, FBLN1, FBXL4, FBXO31, FERRY3, FGF1, FGF12, FGF2, FGF23, FGFR3, FGG, FH,
FLI1, FMN2, FMR1, FRRS1L, FTO, FUCA1, FYN, GABRB2, GABRG2, GBA1, GBA2, GCA, GDAP2, GGT1, GGTLC3, GJC2, GLB1, GLUD2, GLUL, GM2A, GNAO1, GPHN, GPT, GRID2, GRIK2,
GRIN1, GRIN2D, GRN, GSTP1, HACE1, HCN1, HDAC3, HECW2, HEPACAM, HFE, HLA-DRB1, HNF1B, HNMT, HNRNPA1, HNRNPA2B1, HPGDS, HRAS, HSPA5, HTRA2, HTT, HUWE1, IBA57, IFIH1, IFNA1, IFNA13,
IFNB1, IFNG, IGFBP2, IL6, IRF2BPL, ITPA, KANK1, KCNA2, KCNB1, KCNMB2, KCNQ2, KCTD7, KDM5B, KIDINS220, KIF1A, KIF1C, KIF7, KL, LAGE3, LAMC2, LBR, LGI1, LHX1, LINS1, LMAN2L,
LTA, LYRM7, MAN1B1, MAN2B1, MAPK8IP3, MAPT, MARS2, MBOAT7, MBTPS2, MCIDAS, MECP2, MED20, MED23, MED25, METTL23, MFSD8, MLLT1, MOCS1, MOCS2, MOGS, MPDU1, MPO, MTR, MTRR, MVK,
NAA10, NACC1, NADK2, NAGA, NANP, NANS, NARS2, NAXD, NAXE, NDST1, NDUFA11, NDUFA2, NDUFA9, NDUFS1, NDUFS2, NDUFV1, NDUFV2, NECAP1, NEFL, NEUROD2, NFIX, NGLY1, NHLRC1, NHLRC2, NINL,
NKX6-2, NRGN, NSUN2, NTRK2, NUCLEOLIN, NUP214, NUS1, OSGEP, OSTM1, P4HB, PADI1, PARS2, PCCA, PCCB, PCK1, PCLO, PCYT2, PDHA1, PDIA2, PDXP, PEX19, PGAP1, PICALM, PIGC, PIGG,
PIGL, PIGN, PIGT, PIGU, PIK3R4, PLA2G6, PLK4, PLP1, PLXNA2, PMM2, PODXL, POGZ, POLG, PPP2R2B, PPP3CA, PPT1, PQBP1, PRDX5, PRSS12, PRSS3, PSEN1, PTHLH, PTPN23, PUF60, PUS3,
PVR, QARS1, RAB23, RAB3GAP1, RAG1, RARS1, RARS2, RBM45, REPS1, RNASEH2A, RNASEH2B, RNASEH2C, RNF216, ROGDI, RSRC1, RTTN, SAMHD1, SARS1, SCN1A, SCN2A, SCN3A, SCN8A, SCN9A, SEPSECS, SERAC1,
SERPINI1, SETBP1, SLC12A5, SLC13A5, SLC17A5, SLC1A2, SLC1A4, SLC25A22, SLC2A1, SLC33A1, SLC35A2, SLC39A14, SLC45A1, SLC5A6, SMG9, SNAP25, SNCA, SORL1, SPON1, SPTAN1, ST3GAL3, STAMBP, STXBP1, SUCLA2, SUCLG1,
SUMF1, SYNGAP1, SYNJ1, SYNM, SYP, SZT2, TANGO2, TARDBP, TBC1D24, TBCK, TBP, TCTN3, TDP1, TECPR2, TECR, TGFB1, TGM6, TIMM50, TIMP4, TK2, TLR2, TLR3, TMEM106B, TNF, TNFSF13B,
TNIK, TOE1, TP53RK, TPP1, TPRKB, TPSG1, TRAF7, TRAK1, TRAPPC11, TRAPPC2L, TRAPPC9, TREM2, TREX1, TRIT1, TRMT5, TSPO, TTC19, TTR, TUBGCP6, TUSC3, TWNK, TYROBP, UBA5, UCHL1, UFM1,
USP9X, VCP, VEGFA, VIP, VPS53, WARS2, WASHC4, WDR45, WDR73, WDR81, WFS1, WIPI2, WWOX, XPA, YME1L1, YWHAG, ZC3H14, ZC4H2, ZNF335, ZNF592

Link: https://www.disgenet.org/browser/0/1/0/C0235946
